Compound: desoximetasone
Species: Homo sapiens
Database: DSigDB
Evidence: PubChem bioassay activity

Targets (6):
- AR (androgen receptor): Potency 0.0168 uM; Ratio Potency (uM) 3.01065 uM; Potency 3.378 uM
- CFTR (CF transmembrane conductance regulator)
- HIF1A (hypoxia inducible factor 1 subunit alpha): Potency 0.005 uM
- MAP3K3 (mitogen-activated protein kinase kinase kinase 3)
- NFE2L2 (NFE2 like bZIP transcription factor 2): Potency 0.0146 uM; Potency 0.0184 uM
- NR3C1 (nuclear receptor subfamily 3 group C member 1): Ratio Potency (uM) 0.00952052 uM
